microRNA set: Eri3
Species: Mus musculus
Database: miEAA, NPInter mature

microRNAs (9):
mmu-miR-200b-3p mmu-miR-200c-3p mmu-miR-345-3p mmu-miR-423-3p mmu-miR-429-3p mmu-miR-744-3p mmu-miR-883a-3p mmu-miR-92a-2-5p mmu-miR-93-3p
